homocystinuria due to methylene tetrahydrofolate reductase deficiency
Homo sapiens, GenCC gene-disease validity submissions

Identifier: MONDO:0009353

Genes (1):
- MTHFR (methylenetetrahydrofolate reductase): definitive (autosomal recessive, ClinGen) PMID:7920641 PMID:11181567; strong (autosomal recessive, Labcorp Genetics (formerly Invitae)) PMID:25736335; supportive (autosomal recessive, Orphanet); definitive (autosomal recessive, G2P); 2 more
